# Compton-North congenital myopathy

Organism: Mus musculus
Source: Alliance of Genome Resources disease annotations
Evidence codes: IEA electronic annotation; TAS traceable author statement

A congenital myopathy that has material basis in homozygous mutation in the CNTN1 gene on chromosome 12q12 and that is characterized antenatally, by fetal akinesia, intrauterine growth restriction and polyhydramnios, and, following birth, by severe neonatal hypotonia, severe generalized skeletal, bulbar and respiratory muscle weakness, multiple flexion contractures, and normal creatine kinase serum levels.

Associated genes (1):
- Cntn1 (contactin 1): implicated, TAS (Cntn1<usl>) PMID:25917818; TAS (Cntn1<m1J>) PMID:25917818 | implicated via orthology, IEA based on CNTN1 (Hsa)

Identifier: DOID:0080101
Synonyms: CMYO12; CMYP12; CNTN1-RELATED CONDITION; congenital myopathy 12; MYPCN
Parent terms: is a autosomal recessive disease; is a physical disorder; is a congenital myopathy; is a congenital myasthenic syndrome
